# Glanzmann thrombasthenia ORPHA:849

Organism: Homo sapiens
Source: Enrichr library Orphanet Augmented 2021
Set type: genes associated with a disease
Resource: http://www.orphadata.org/

Genes (102):
GP5, C3orf86P, OR2W3, ALAS2, MYL4, SCGB1C1, LYL1, ALOX12, RASGRP4, HBD, PROK2, P2RX1, RGS18, HBA1, CEACAM4, LY6G6E, PPBP, CD300LB, MFSD2B, FCN1, CMTM2, CABP5, CMTM5, CLEC12A, ITGB3,
SLC25A37, NFE2, TREML3P, DEFA1, DEFA1B, GRAP2, GYPB, ADGRE3, NAT8B, DYTN, DDX11L10, DEFA3, HEMGN, AC018755, GP9, PADI4, RUFY1, NLRP12, VSTM1, PTP4A2P2, MAP3K7CL, MPP1, CLC, TAL1, HBG2,
HBG1, CLEC12B, LY6G6F, MMP8, HBQ1, CSF3R, DEFA4, PF4V1, ACRBP, SLC4A1, S100A12, FPR2, DOK3, TSPAN32, AQP10, TMEM91, MCEMP1, GATA1, LILRA1, TRIM58, CLEC1B, PTGS1, TREML4, AHSP, EPB42,
TUBB1, PTCRA, TLN1, ITGA2B, SCGB1C2, PF4, FCGR3B, MPL, DDX11L9, TREML1, IFIT1B, CXCR2P1, GP1BA, MS4A3, LGALS12, TRPC2, MPIG6B, CAVIN2, FPR1, PHOSPHO1, GMPR, AC079325, GFI1B, HBM, BEND2,
SLFN14, SELP
